Organism: Homo sapiens
Source: Harmonizome dataset DisGeNET Gene-Disease Associations
Set type: disease
Association: gene-disease associations curated from genetic association studies
Measurement: genetic association by data aggregation from genome-wide association and other genetic association studies

Genes (132):
FGF21 CASP10 DDR2 E2F1 MDM2 CDK11B CD6 CDK19 XPO1 EWSR1 SREBF1 MLH1 KIT TAL1 VIM PER1 MBTPS2 FRS2 TRIO GDNF PTX3 TAF15 PTEN STAT3 E2F4
PTK2 PAX8 RASA2 PIK3CD SPIN1 PDIK1L MBTPS1 PIK3CA CAVIN2 GPS2 SOD1 GNAS PSMD8 CHEK1 YBX1 AURKA CCDC180 MAP3K5 PDGFRB CRK HSP90AA1 CEBPB IGFBP5 SRC TIMP4
THRSP KCNH1 MYOCD IGF1 PDGFRA AKT1 IL6 STS MAZ EGFR PIK3CB LEP DDIT3 PTK7 PNPLA3 SBF1 HEATR3 SOX21 FOXP1 LPP CAVIN1 STAT6 G0S2 LBR CAV2
GPNMB S100A4 ATP2A2 A2M TP53 CDKN2A TAF12 SMUG1 SDC1 PER2 APC EML4 FASN TP53INP2 NF1 FOLH1 WWTR1 TBC1D9 CCND1 OSBP KLF6 CSF1R FGFR1 RET PPARG
PNPLA2 CTNNB1 SOX10 LDLR TARDBP MSH2 SOX2 PLAG1 CPM HCCS HMGA2 ZIC1 EPAS1 MSRA PIK3CG CDK4 DYRK1B TIMP1 RPS14 HOXC13 MMP2 PLK1 PLIN1 ABCB1 ATF6
CCK HMGA1 CTAG1A FUS TERT CTAG1B IGF2

Set: Adult Liposarcoma
Link: https://www.disgenet.org/browser/0/1/0/C0278608
